microRNA set: WP63 Pentose Phosphate Pathway
Species: Mus musculus
Database: miEAA, miRWalk Pathways mature

microRNAs (1):
mmu-let-7b-5p
